Organism: Sus scrofa
Source: miEAA, miRBase Chromosomes precursor

microRNAs (1):
ssc-mir-26a

microRNA set: Chromosome UScaf3878
